Organism: Canis lupus familiaris
Source: Gene Ontology annotations
Aspect: molecular function
Evidence codes: IEA electronic annotation

Genes annotated directly: enables, IEA (4):
- SPRED2 (sprouty related EVH1 domain containing 2)
- SPRED1 (sprouty related EVH1 domain containing 1)
- KITLG (KIT ligand)
- SH2B3 (SH2B adaptor protein 3)

GO term: stem cell factor receptor binding
Binding to a stem cell factor receptor (SCFR), a type III transmembrane kinase receptor.
Identifier: GO:0005173
Synonyms: SCFR binding
Parent terms: is a cytokine receptor binding
